Organism: Homo sapiens
Source: ChEA3, ENCODE ChIP-seq library
Content: genes bound by the factor in one ENCODE ChIP-seq experiment

Putative targets (259):
ABCB6, ACYP2, ADNP2, AFF4, AGTRAP, AIFM2, AMDHD2, ANKRD12, AP5Z1, APEX1, ARFGEF2, ATG3, ATP6V0A1, ATP6V0B, ATP6V0D1, ATP6V1C1, ATP6V1G1, ATP6V1H, ATXN3, BAX, BEND6, BLOC1S1, CAPN2, CASS4, CC2D1B,
CDK4, CEP162, CLCF1, CLCN6, CLCN7, CLN3, CLTC, CNPPD1, COMMD8, COMMD9, COX20, CREBZF, CTSA, CTSD, CUTA, DGCR6L, DHX35, DNAI1, DNAJB4, DNAJB9, DNAJC21, DNAJC8, DOLK, DUSP13B, DVL2,
DYSF, EIF4G1, EIF5, EIF6, ENO1, ENO1-AS1, EPB41, ERP29, FAHD1, FBXO30, FDXR, FOSL1, FTL, G6PC3, GAA, GALNS, GAPDH, GCLM, GET4, GHITM, GLA, GLYR1, GNPTG, GNS, GPRASP3,
GRK6, GSEC, GSTP1, GTF2A1, GTF2H1, H4C8, HAGH, HEXA, HNRNPH2, HOXB7, HOXC13, HPS5, HSPBAP1, HTATIP2, IFRD1, IGF2R, IKBKG, ILF3, ITFG1, KAT5, KATNAL1, KCTD20, KDM4C, KEAP1, KHDRBS1,
KLHL12, KLHL21, LAMP1, LAMTOR1, LBR, LGALS8-AS1, LIN54, LINC-PINT, LPAL2, LRP8, MAFG, MAP1LC3B2, MARCHF8, MCOLN1, ME1, MFSD1, MFSD11, MIAT, MILIP, MIR1282, MIR22HG, MIR3917, MIR570, MIR636, MIR663A,
MKLN1, MOB2, MORC2, MTCH1, MTDH, MTHFR, MTMR2, NAGPA, NAPA, NCAPG2, NDUFAB1, NDUFAF4, NEURL2, NFE2L2, NPTN, NQO1, NQO2, NRDC, NSMCE2, NUMBL, NUP188, OGFOD2, OSGEP, PANX2, PCGF5,
PHKB, PI4KA, PIP4P1, PIR, PITHD1, PLD3, PLD6, PPBPP2, PPP1R15A, PRDX1, PRDX6, PRPSAP1, PSMD11, PSME4, PTGES3, PXT1, QTRT1, RAB35, RAB42, RAD23A, RAD9A, RBM15, RCBTB1, RETREG2, RMND1,
RNASEK, RPS6KC1, RPUSD4, RRAGB, RRAGC, RSPH14, SEL1L3, SGO1, SGTA, SHTN1, SIRAL1, SLC1A5, SLC26A1, SLC33A1, SLC35A5, SLC35B2, SLC36A1, SLC38A7, SLC49A4, SLC5A11, SLC7A11, SMCR8, SNAP29, SNRPA, SNX8,
SOCS5, SPNS1, SPPL3, SPTA1, SRGN, SRSF2, ST3GAL4, STMN1, STX4, SUMF1, SUPV3L1, SYNGAP1, SYNRG, TALDO1, TBK1, TEX19, THAP5, THAP8, THOP1, THRAP3, TM4SF19, TM4SF19-DYNLT2B, TMEM116, TMEM131L, TNPO2,
TOP3A, TPP1, TPTEP1, TRAPPC2L, TREX1, TRPM7, TUG1, TXN, TXNRD3, UBAP2L, UBE2B, UBE2Q1, UBL4A, UBN1, ULK1, UVRAG, VPS11, VPS26A, VPS33A, VTRNA1-1, VTRNA1-2, WASHC2A, WASHC2C, WASHC2EP, WASHC5,
WDR62, WDR81, WWP2, ZBTB40, ZMYND8, ZNF292, ZNF3, ZNF507, ZZZ3

Experiment (factor, cell type, genome): NFE2 K562 HG19
